monoatomic ion transmembrane transporter activity
Pseudomonas aeruginosa PAO1, Gene Ontology annotations

Enables the transfer of an ion from one side of a membrane to the other.

Identifier: GO:0015075
Synonyms: ion transporter activity
Parent terms: is a transmembrane transporter activity
Child terms with annotated genes: monoatomic ion channel activity (26); monoatomic cation transmembrane transporter activity (125); monoatomic anion transmembrane transporter activity (2); active monoatomic ion transmembrane transporter activity (53)
Aspect: molecular function
Evidence codes: IEA electronic annotation

Genes annotated directly (1):
- PA1058 (monovalent cation/H+ antiporter subunit F): enables, IEA

Further genes annotated to more specific terms (136):
cc4 cyoC lldP PA4358 gltS czcA PA4383 mucK PA1697 ndh PA4394 PA1429 nuoF PA2204 kdpA fruA PA1873 PA3690 atpC nuoL PA2482 PA0119 PA4430 kup PA1054
coxA ccoQ2 PA5121 PA1496 PA5473 atpA corA PA1856 gltP coIII PA5076 PA0216 PA5248 PA4431 nuoM PA0521 PA5518 PA0397 pntAA ccoO2 PA2135 norB PA4629 pntB atpG
nhaP PA2252 mscL PA4822 PA3851 kdpC kefB nuoN PA1057 PA3641 PA5021 PA5498 atpE nuoB PA5291 PA2068 PA1883 PA4925 nuoA2 PA1682 fliI PA3963 putP PA0809 PA3920
nuoJ atpH PA2435 PA3660 PA3839 ccoN2 kdpB nhaB uraA dctA PA2604 ccoP2 PA5530 PA4334 PA3538 PA4133 cyoA PA2910 znuC nosZ PA2042 ccoP1 PA0846 nuoG PA1190
PA1549 PA3739 cmpX PA3468 trkA pcaT pntAB atpB znuB PA1059 atpF mgtE PA1408 PA1055 pvcD coxB PA5251 PA2533 ccoO1 ccoQ1 trkH PA1056 nuoD PA3573 atpD
kdpF PA4467 cyoB PA1297 cmaX PA4136 mgtA PA5022 cyoD ccoN1 PA3233
